PD132894
Homo sapiens, Probes & Drugs

Targets (8):
- CYP1A2 (cytochrome P450 family 1 subfamily A member 2): biochemical pActivity 4.5
- KMT2A (lysine methyltransferase 2A): biochemical pActivity 4.45
- CASP7 (caspase 7): biochemical pActivity 4.5
- CASP1 (caspase 1): biochemical pActivity 4.6
- MEN1 (menin 1): biochemical pActivity 4.45
- CYP3A4 (cytochrome P450 family 3 subfamily A member 4): biochemical pActivity 4.5
- KDM4E (lysine demethylase 4E): biochemical pActivity 4.85
- MAPT (microtubule associated protein tau): biochemical pActivity 4.62
